Histone deacetylase 9 (HDAC9)
Therapeutic Target Database, patented-recorded target

Gene: HDAC9
Synonyms: MITR; MEF2-interacting transcription repressor MITR; KIAA0744; Histone deacetylase-related protein; Histone deacetylase 7B; HDRP; HDAC7B; HDAC7; HD9; HD7b
Class: Carbon-nitrogen hydrolase
EC number: EC 3.5.1.98
Function: Gives a tag for epigenetic repression and plays an important role in transcriptional regulation, cell cycle progression and developmental events. Represses MEF2-dependent transcription. Responsible for the deacetylation of lysine residues on the N-terminal part of the core histones (H2A, H2B, H3 and H4).

Drugs by highest clinical status
Patented: PMID29671355-Compound-73 (inhibitor); PMID29671355-Compound-45a (inhibitor); PMID29671355-Compound-31 (inhibitor); PMID29671355-Compound-21 (inhibitor); PMID29671355-Compound-62 (inhibitor); PMID29671355-Compound-43 (inhibitor); PMID29671355-Compound-25 (inhibitor)
Investigative: TMP269 (inhibitor)
